GO term: axon target recognition
Species: Sus scrofa
Database: Gene Ontology annotations
Description: The process in which an axon recognizes and binds to a set of cells with which it may form stable connections.
Identifier: GO:0007412
Parent terms: is a cell communication; part of axonogenesis
Aspect: biological process
Evidence codes: IEA electronic annotation

Genes annotated directly (1):
- FOXB1 (forkhead box B1): involved in, IEA
